Organism: Candida tropicalis MYA-3404
Source: Gene Ontology annotations
Aspect: cellular component
Evidence codes: IEA electronic annotation

Genes annotated directly (1):
- COX17 (copper metallochaperone): located in, IEA

Further genes annotated to more specific terms (5):
TIM12, TIM13, TIM8, TIM9, TIM10

GO term: mitochondrial intermembrane space
The region between the inner and outer lipid bilayers of the mitochondrial envelope.
Identifier: GO:0005758
Synonyms: mitochondrial envelope lumen
Parent terms: is a organelle envelope lumen; part of mitochondrial envelope
Child terms with annotated genes: mitochondrial intermembrane space chaperone complex (5)
